Stra13
Mus musculus, miEAA, NPInter mature

microRNAs (15):
- mmu-miR-16-5p
- mmu-miR-503-5p
- mmu-miR-6342
- mmu-miR-665-3p
- mmu-miR-15a-5p
- mmu-miR-708-5p
- mmu-miR-1907
- mmu-miR-6419
- mmu-miR-1251-5p
- mmu-miR-28a-5p
- mmu-miR-195a-5p
- mmu-miR-15b-5p
- mmu-miR-322-5p
- mmu-miR-497a-5p
- mmu-miR-6353
